Organism: Schizosaccharomyces pombe
Source: Gene Ontology annotations
Aspect: molecular function
Evidence codes: IBA biological aspect of ancestor; IEA electronic annotation; ISS sequence or structural similarity

Genes annotated directly (1):
- pcm2: enables, IEA; ISS; IBA

GO term: protein-L-isoaspartate (D-aspartate) O-methyltransferase activity
Catalysis of the reaction: S-adenosyl-L-methionine + protein L-beta-aspartate = S-adenosyl-L-homocysteine + protein L-beta-aspartate methyl ester.
Identifier: GO:0004719
Parent terms: is a S-adenosylmethionine-dependent methyltransferase activity; is a protein carboxyl O-methyltransferase activity
